Factor: PHOX2B (paired like homeobox 2B) (part 2 of 3)
Species: Homo sapiens
Database: GTRD 20.06
Method: at least one ChIP-seq meta-cluster of the factor in the promoter, -1000 to +100 bp from the transcription start site

Bound genes, continued:
MTAP, SLC10A4, ZNF644, LINC00839, KCNJ16, LOC124903037, AC008676.1, ELL2, ITGB5, WNK1, AC087277.1, NPM1P36, CFAP68, MACIR, PTPRD, SNORD114-7, AC083880.1, H3C12, CCT8, SETDB2, ENTREP2, ENSG00000233491, TRPM4, ENSG00000225920, HIBCH,
AC113347.4, ENSG00000256393, MIR8062, RN7SL34P, LINC00578, ENSG00000248475, ITGAV, LINC01256, ENSG00000224667, ST7L, RAPGEF6, ENSG00000253688, WASF1, ZEB1, RDH5, TGIF1, ENSG00000236869, ENSG00000227014, SNHG5, RGS7BP, LINC01089, CFAP47, SIRT4, AKAP10, ENSG00000128692,
TDP1, ZNF550, ENSG00000259929, ZNF329, ATG5, DHX36, ENSG00000249092, DARS2, WDHD1, OPA1, ADGRL3, ENSG00000230538, RPS4XP8, ENSG00000236015, HELLS, PPP1R42, CEP104, SYNE1, RHOU, ENSG00000226066, ZZZ3, ENSG00000229107, DBF4B, LOC100419741, FBXO31,
RNU7-49P, ENSG00000240790, CDCA7P1, ATP1B3, ROBO1, MEIS1, TRBC2, PPP1R12A, ENSG00000283445, OLFML1, ENSG00000256237, MAK, AC016993.1, MED19, CDC16, MYNN, ENSG00000244144, CDS2, TMEM139, DNAH8, AL359745.1, USP47, MTATP6P26, PARM1-AS1, MIR3929,
FGFR2, ZNF506, RPA3, RPL12P22, AC106858.1, DHFR2, AC009292.2, CTSS, ALKAL1, RNU6-1214P, AC023300.1, NUP37, BAZ1A, CTDSPL2, ECD, ZMYND8, ARVCF, OR5D18, TMX2-CTNND1, LOC105370489, SPRY2, ENSG00000259053, METTL25B, LINC02118, SMAD6,
EPC2, EFHC1, ENSG00000132204, SEPTIN2, DCAF16, ZNF669, UBE2B, PROX2, AC114808.1, AC010186.3, GTF2IRD1, AL136234.1, CLXN, H3C1, EDIL3-DT, TCEA2, H2BC16P, TOX2, RAB33B, DNAH9, AGPAT5, ATP23, RN7SKP233, NREP, ENSG00000223725,
ENSG00000245750, AP003031.1, RNU6-1222P, RPL5P14, ENSG00000239828, SSBP3, UNC5A, LOC100420765, HK3, AL355297.2, TAF7L, LOC100996384, ABI3BP, RPL10AP6, AC097535.1, AC007298.1, DCT, CNEP1R1, PPP1R8, WFIKKN2, LGR5, POLQ, FAM227B, AGO2, CFDP1,
SNHG19, ENSG00000256077, TRAF2, MAP3K5-AS1, MAN1B1, DEDD, MGST3, QKI, LINC03011, BFSP2, STAG2, LSM6, RNA5SP531, BNIP1, SLIT3, ENSG00000254363, CTAGE1, NOX4, AL133371.1, KLF6, TPCN1, ENSG00000214429, SLC25A11, ANKMY2, FGF9,
U2SURP, LOC124902888, ENSG00000246283, LINC00365, CCDC158, RPL39P28, SHOX2, SNORD114-26, RPS27AP8, RN7SL815P, OR8U1, PAPOLG, ATG10, ENSG00000257847, LINC01592, RNA5SP68, ABHD12, LINC02066, AL161756.1, ENSG00000245958, ENSG00000276928, KRT10-AS1, KCNAB1, SNX10, PDS5B,
NFIA, ZNF853, ZNF770, ANKRD44, MED6, KHDC4, ZKSCAN3, ENSG00000253817, PLCB4, SGK1, DZIP1, MRPL48, TMEM222, NRDE2, XPNPEP2, ENSG00000280291, ZNF37BP, CHML, SPIN3, RNU5F-1, PBX1, RNU2-51P, AL031651.1, LPCAT2, GATM,
TGFB2, RPL13A, MTCO2P3, SNX29P2, SSBP1, TMPRSS11E, DDHD2, NCAPG, PAPSS1, AL392023.2, AC015911.2, LINC00488, PCSK4, RFPL3S, SLC22A15, AC005736.2, WNT5A-AS1, LRRC51, NFKBIA, MTND4LP23, MIA3, RN7SKP265, EIF2S3, HSPA9, IFT38,
H2AC6, COPS2, CCDC159, MASTL, TMEM69, AC128707.1, ZFP69, RUFY3, VPS25, SLC17A2, ENSG00000234228, LMBR1L, NOP35P1, C3orf38, RBM5-AS1, IFT88, RBP3, HBEGF, ENSG00000225990, LOC124900471, CSPP1, NELFCD, ENSG00000269533, JAZF1, AL162391.1,
ENSG00000259586, PRKAR2A-AS1, RNU6-807P, PNPO, ENSG00000280443, SENP2, LINC02288, HELB, RPL8P4, CHRNB4, DBIL5P2, HADHB, ENSG00000236953, SH3GLB1, FOXM1, ADGB, RNU2-40P, LRPPRC, AC091185.1, ZNF223, MIR2054, PNRC2, RNU6-426P, FAM218A, ENSG00000229878,
GNG2, RNU1-45P, CNOT2, AC062004.1, ENSG00000229388, NTNG1, EXOC4, AC073288.2, LASP1NB, PLEKHA6, PDE7B, NFE4, MRPL38, NSFL1C, MARCHF3, DIPK1B, SEMA6A, ITK, KARS1, ENSG00000257569, AC006213.2, LRRC37A16P, B3GALT9, SCN1A, ENSG00000231942,
DNAJC6, ATG3, EMC1-AS1, DOCK2, DENR, SPAG17, ENSG00000242152, ENSG00000216324, SLC7A6, ENSG00000250938, ZNF691-DT, C12orf60, AC005786.2, PNN, ZC3H12C, ITGBL1, ESF1, AL592431.2, FLRT2, AC020656.1, VLDLR-AS1, APCDD1L-DT, GLT8D2, ADCY10, TFAP2B,
ENSG00000228956, PTGES3L-AARSD1, SRD5A3-AS1, VEZF1, OST4, ENSG00000224806, C6orf118, ENSG00000261410, UQCC6, OSBPL5, ENSG00000237352, AHCYP5, LINC02790, ZSCAN30, ZBTB20, ENSG00000242828, WRAP73, TMF1, AC068620.2, AC131956.1, CDK7, ANKAR, ENSG00000222496, SEPTIN4-AS1, ENSG00000279836,
SLC4A5, MKLN1, ATP10D, TNRC18, ENSG00000240759, RNU6ATAC13P, CCNB1, RPS15AP30, HCG25, DTHD1, FMO1, FAR2, AC019193.2, AL157373.2, LPGAT1, ADAMTS18, MMP20, GAD1, LINC02363, PIAS3, CLCN3P1, CTNNBL1, RAB5B, ENSG00000263096, CBLB,
TMEM44, RIOX1, H2AC16, CCNJL, ARID5B, AIDA, KLHDC3, SRPK1, PHKB, ENSG00000253885, AKIRIN2, ENSG00000226056, DLG1, AC025265.2, ZC4H2, EIF3J, RNU6-433P, CRADD, NSMCE1-DT, EIF2A, MIR124-2HG, NUP88, LRRC9, KLHDC2, GNS,
KLB, LINC02855, PCMTD1, SLAIN2, PDS5A, ENSG00000231346, AAR2, ZNF248, PLA2G6, MADD, LBHD1, GIGYF2, ENSG00000248161, LINC00601, DCAF11, RNU6-8, LVRN, SNORD14, TRIM9, DBF4, RARG, ENSG00000176124, RNU6-60P, PPM1J, ADAR,
TOX4P1, CDH23-AS1, FEV, WWOX, USP9X, MAT2B, AC105389.1, NDUFB4P2, ZMYM6, RNU2-19P, ENSG00000184220, DIS3L, ZBTB5, ARL14EP, LOC124902964, FANCA, AMN1-AS1, MIR1284, ENSG00000216307, OXCT1, AKAP1, STAT1, MTHFD2P1, APBA1, AP000233.1,
SRSF8, ENSG00000264545, ENSG00000237704, GOLPH3L, MTFR1L, NID2, OR52N4, SVOPL, HABP2, ENSG00000279865, CCKAR, ACTB, MYLK4, TRIM59-IFT80, WHR1, NSMCE2, NXT2, SOCS6, ENSG00000253654, ENSG00000224093, CCZ1B, AC010967.2, SRBD1, ENSG00000276632, CRB1,
DDR2, AEBP2, CCDC198, ZNF639, XRN2, SPEG, PHGDH, RARB, HSP90B1, NRM, CLIP4, AC007179.1, TRBV14, FAT2, CLK1, CCDC14, LINC00709, AC121761.2, RAB11A, RAMAC, FOXJ3, PRPF40B, INTS4, MYH16, TAF12,
GCLC, RNU6-168P, NFKBIL1, AGAP3, LINC00303, FLNA, FOXP1, PAQR9, ENSG00000215184, MAPRE2, AL365295.1, ENSG00000231569, ZNF30, CCDC125, ENSG00000249666, CRYAB, CEP192P1, PTPRZ1, AC090617.1, CCDC33-AS1, TFB1M, AL050344.1, AC010406.1, ACTA2-AS1, PPP6R2,
RFPL4A, FAM133FP, SLC9C2, TBCEL, LINC01100, SNORD65, MGRN1, ENSG00000235286, BACH2, LGALS8, NELL2, BRMS1L, LCP1, MRPS30, ENSG00000223791, CTNNA3, LOC105376174, BRCA1, AC093833.1, ENSG00000233367, RGS20, NOLC1, BUB1B, MLF2, PTH2R,
DNAJB11, ENSG00000270024, PIK3CB, ENSG00000271693, ENSG00000244039, TADA1, SLCO1B3-SLCO1B7, AC011352.3, LINC02527, PYGO1, UBE2W, ARHGEF33, ZDHHC20, DUSP6, ABHD17C, ENSG00000279075, TEX38, SNRPG, ENSG00000228015, PDCD4, PGP, SAMD3, GPR146, HTR2A, AC008083.2,
RN7SKP56, SMARCE1, CNBD1, GSTA4, AC023510.2, TRPV2, LOC339966, ENSG00000203497, ENSG00000265818, ENSG00000235166, ENSG00000253861, YWHAG, ENSG00000213370, AC007786.2, AC104653.2, ENSG00000234076, MTND1P35, ALG10, ENSG00000226779, H2AC7, MDS2, LOC729141, CBX3P10, KLHL2, OR8V1P,
MIA2-AS1, RNU6-605P, RP1L1, TMEM132A, WDR37, TMEM178B, ENSG00000185041, MSI2, AC124303.1, CNGB1, ATR, SERINC5, PLAA, ADGRE2, MAP3K5, ENSG00000279693, RNU6-1325P, MTND4LP20, DGUOK-AS1, ENPP3, ENSG00000214301, MTND3P24, ENSG00000244300, ADH5, BRCA2,
AGK, PCDHGA10, RCOR1, IKBKB-DT, AUTS2, CLDN5, ENOX2, ZNF271P, NAALADL2, ENSG00000234177, AFG1L, CTXN2, CCNT1, OSMR, OR4K1, OR7A11P, AC092813.2, ENSG00000273046, PCK2, TWF2, TRBV6-8, ALPK2-AS1, ENSG00000257839, THYN1, SQOR,
ENSG00000229792, MTRF1L, LINC01643, PAG1, RPL30, ENSG00000264289, THAP1, ME2, TMEM138, LOC124900275, LINC01348, PLEKHA2, AC023137.1, ENSG00000230630, SUB1, MFAP4, LDB1, TUBAL3, LOC105373888, RNU6-1075P, RNU6-543P, LARP7, NEO1, DNMT3A, SENP7,
ENSG00000228918, RPL19P8, BPNT1, PACSIN2, LYSMD3, CCNDBP1, LTA4H, MTATP6P19, RN7SL530P, VAV3, ENSG00000133961, AC022140.1, VPS45, AC010776.3, GTF2F1, AC008011.2, IFT70A, GPR22, MIR3657, SRSF10, SAFB2, MTCO2P6, ATP8A1, ENSG00000266905, TRAV5,
ENSG00000259569, TUBE1, SYNE2, OLFM1, ENSG00000283483, SH3TC2, GYS1, ENSG00000275958, AL596244.1, AC074011.1, SHPRH, SKI, SKP1, LOC124900330, LRRFIP2, POLG2, ENSG00000279675, CANX, ENSG00000259059, ADRM1, CDK12, FABP6, ENSG00000279189, ENSG00000259160, SENP5,
ZNF302, ENSG00000237617, RAD17P1, ENSG00000266910, FIGNL2-DT, RN7SKP253, RBM12B, KCNMB2, VCPIP1, ATP1B1, SORBS2, COMMD6, RPS3AP25, DERA, Z95114.4, NTNG2, AC118658.1, ENSG00000250169, AC010401.2, ENSG00000205105, SUCNR1, PAAF1, AP001363.2, ENSG00000249452, LOC100287498,
GMDS, UGP2, LRRC4B, LEKR1, ENSG00000243877, ENSG00000229287, TOP2B, NLK, CCDC91, SOCS4, GDF5, DEFB130C, ENSG00000282865, WLS, ANKRD55, EIF2S2, ENSG00000235609, ENSG00000224783, ENSG00000279049, ADAMTS16-AS1, DPYS, CCDC69, DHX32, LOC100420027, NLGN1,
AL137804.1, PDLIM3, SEC63, SSR1, AC027682.4, DAP-DT, TMEM201, TMEM259, ARHGAP12, KLRC1, RNF41, PARP15, TMPRSS11B, C1orf185, RNA5SP347, ENSG00000257052, TRAV6, AC133106.1, HIF1AN, PBX3, SNX29, MAGI2, ENSG00000259280, ADGRA3, DAPL1,
IFT57, PPARG, KIAA1143, ENSG00000231613, ENSG00000230832, ENSG00000237298, PTPRQ, JMJD8, TXLNB, DRC3, ATP10B, AC103952.1, RPL12P34, ENSG00000233766, SP1, TMEM68, FNDC7, FAM217A, ENSG00000240751, RAP1B, PALM, WDR55, LINC03033, AC005828.2, ENSG00000261666,
LOC100419154, TSACC, CCBE1, TBC1D2B, CCNY, ENSG00000272888, WDR53, MTND6P13, RPS27AP16, ENSG00000249253, ELOVL6, MLLT10P2, ENSG00000216687, AC093627.7, MALAT1, LOC105374655, RPSAP35, PIGN, AC069280.1, C8orf76, RPL7AP34, TRBVB, KIF2A, CAST, KLHL41,
NUP35, OR5F1, AC243571.2, GRIA2, AC093639.1, NLRX1, STIM2, CRNKL1, H2BC4, FGF14, EXT1, FER1L6-AS1, ACSS3, PPIAP46, GPM6A-AS1, POU4F1, PDCL, RPL18AP10, DNAAF5, RAB6A, ENSG00000274631, MEGF8, ZNF268, CD24, AC239868.3,
KIF2C, AFDN, PPFIA1, LINC01495, PSMA1, SNX2, DHX37, PHLPP1, ZBTB48, ERI3, CLDN12, LINC02613, ENSG00000233672, RBM45, STK10, ENSG00000237077, PLXDC1, HHLA2, SLC17A3, ENSG00000262708, ZNF343, FARS2, ENSG00000279220, MIR4643, TRIM54,
ENSG00000224984, SI, TMEM51, ST6GAL1, OPA3, AC117394.2, ENSG00000267101, MIR454, SBDS, AC120349.1, LOC105370185, TMEM258, AC110792.3, HCAR1, GPR68, ENSG00000263307, RAG2, RN7SL657P, ZNF267, ABLIM1, TRMT112P5, ENSG00000229204, MRPL19, ATP6V0D1, STK38,
LOC124901122, SNORA20, CDC23, ARSK, STK33, RNU6-695P, HELQ, AL031280.1, CCDC184, RPL27A, EPHA5, PCDHGB5, CLEC16A, ENSG00000272721, FSIP1, ENSG00000225255, MDGA2, PDE4D, TRMT9B, RN7SL738P, ENSG00000269026, PREB, ADPGK, WDR49, ENSG00000272367,
ENSG00000261553, DAGLB, GOLGB1, LOC105372173, HDAC4-AS1, SLCO3A1, ENSG00000265883, PPP1R12B, ENSG00000234984, P2RX6, CCDC169-SOHLH2, ENSG00000198277, AP005202.1, EMILIN1, FAM124B, SYT4, ID2, RN7SL743P, ENSG00000228928, EPN2, ENSG00000243193, ENSG00000229910, ENSG00000229747, GOT1-DT, LINC00682,
KATNB1, AL162456.1, CC2D2A, SMC4, HEG1, MAPK10, EEF1DP7, CDK5, MIR320B1, RN7SL749P, COPS8, CLVS2, STARD3NL, H3P9, R3HDM4, BST2, RBM25, RPL37AP2, ZNF646, LARP4, RPS13P1, ATAD2B, ENSG00000249352, PMF1-BGLAP, CHMP6,
AL513185.1, ATP6V0CP3, ENSG00000232418, MFSD1, TBC1D31, ENPP2, CDH11, ENSG00000226912, TRAF7, BNIP2, PCNX1, MIR5007, NSD3, APEX1, TDRG1, DCAF15, F11, CNIH4, MAPKAPK5, AC132872.1, HMGB1P34, AC087620.1, IFNA13, RNU6-1106P, ENSG00000227241,
AFAP1-AS1, AC023442.3, TRIO, ABCB8, PRMT9, LYST, ENSG00000231084, KCNMA1, DHX9, SCHIP1, TBP, HERC4, AL139807.1, TENT4B, ENSG00000258012, EIF3E, MIR101-2, NUP155, RNU6-621P, RTCA, WDTC1, MIR4740, TM2D1, MYC, ENSG00000219085,
KHSRP, DTNB, ENSG00000233278, CCDC33, AC131210.1, SNRPC, LINC00632, UQCRB, AC010336.1, MAPK4, RAB2A, YPEL2, ENSG00000256151, CREBL2, GTF3C3, ZNF84, ENSG00000253105, ENSG00000238344, ZNF219, ENSG00000256287, SKIC3, CLTCL1, GMNC, BFAR, SAMD8,
CENPF, ENSG00000258381, ENSG00000248448, COMMD3, MAP4K3, GLO1, ENSG00000266312, BZW2, CIRBP, ELP4-AS1, PAK1, FLNB, LIMA1, ENSG00000105889, AC026688.2, ENSG00000258549, ADRA1D, TRBD1, LINC01970, ENSG00000230863, IFITM3P2, AC036101.1, WDR41, VANGL2, MIPOL1,
KIFC3, PITRM1, ENSG00000234877, TLCD4, ENSG00000226818, SLC9B2, MIR5009, AGBL5-AS1, HYCC2, RPS10P20, ANK2-AS1, ENSG00000228225, ENSG00000239238, RMI2, AC107308.1, LINC02217, PHF19, LPGAT1-AS1, USP34, ENSG00000234907, LINC02833, AC107021.1, C21orf58, ADARB2, SP3,
AC063962.1, MAPKAPK5-AS1, NRBF2, AHSA2P, RNU5E-4P, NPC1, MLEC, GJD4, ENSG00000275634, LOC388248, ENSG00000231188, LOC102724452, LOC105371083, NT5DC3, PIAS1, PSMA2, GEN1, EEF1A1P35, GBP2, COMMD4, AC084824.3, AC099788.1, COL11A1, ENSG00000272556, SMNDC1,
AC026780.2, GPCPD1, ENSG00000278862, ENSG00000273701, SLC16A10, LOC105377543, AC114928.1, AL162595.2, SLC12A1, FAM169A, ENSG00000182621, NRXN3, ENSG00000224323, LHFPL1, PCDH7, PRKAB1-AS1, GLIDR, DELE1, STON2, AC108066.1, PNRC1, ZNF474-AS1, AC018541.1, ENSG00000262445, LCORL,
CKAP2, EDEM2, AL359922.2, STC1, DROSHA, UBTF, ENSG00000273763, RNY1P5, LITAF, MFF-DT, BMP5, MIR4681, OR5L2, DGUOK, ENSG00000239265, GPR141, PCOLCE2, RMDN2, COG4, ENSG00000279149, AC078962.1, GS1-24F4.2, COPB1, CISTR, ENSG00000283097,
DNAJB14, TUBA1C, PRIM2, TCF7L2, LOC127814295, IL19, ENSG00000259608, AL513348.1, CYP2U1, ZNF708, LOC100129078, ABCC9, LINC00316, ENSG00000279656, TYW1, RMRP, COX10-DT, ENSG00000264444, KLHL8, ERI1, ENSG00000274127, LINC02150, CPB1, LOC124904154, ENSG00000271332,
ENSG00000275001, RASA2, DOCK10, CCDC107, USP15, MAGI1, ENSG00000241815, H3P18, UMAD1, BRCC3, TCF12, DENND5B, EPC1, INSYN2B, ENSG00000277304, ENSG00000237174, UBE2F, RNU5A-1, AF124730.1, AC027804.1, COG1, ACTN4P1, MTCO3P29, RNU6-107P, ENSG00000228215,
AC104758.5, ENSG00000254638, LINC02831, SNHG27, PRPH, PITPNM2, PROSER1, ANGPTL6, COX7B2, GNB1, RAB11FIP4, AC126696.1, HDAC7, AFF3, ENSG00000181705, SORCS1, MYBBP1A, TTC28, DNAH14, AP005120.1, CREB3L2, SYNPR, ERLN, MYO9A, ASB15,
TRAFD1, CSTF3, ZNF155, RSPH14, MIR22HG, AKAP13, FAIM, LINC02052, SYCP2, GBA1, SND1, ENSG00000276208, IL7, TRMU, INTS8, AC096649.1, AC025465.3, LINC00515, CDH12, PMEL, AC093157.2, MYO18A, PSMA7, ENSG00000233684, ARIH1,
HERPUD1, IL20RB, H3P17, DAZAP2, PCOTH, KBTBD11-OT1, AC006458.1, RNF32, EPB41L5, IBTK, TMPRSS15, ENSG00000243864, AC124067.2, DDIAS, MTOR, LOC105374235, MTATP6P14, CCDC200, LRRC17, SGCG, KHSRPP1, RDH10-AS1, LINC02632, KHDRBS3, ZNF830,
CNOT3, DCLK3, LINC01347, RLN2, AL137802.2, RGS8, LINC02739, RNU6-748P, ENSG00000267858, EHD4, LOC124902479, DCAF1, SMARCA2, HSPBAP1, TUBB2B, DST, AHI1-DT, POLB, BBS9, EGF, TRIM37, BSDC1, ARIH2OS, THAP2, SH3YL1,
MIR762HG, PSMB5, LOC100506474, GALK2, ATM, BCAR3, ENSG00000231124, DIABLO, AC145207.6, ENSG00000236053, CAND1, ENSG00000260806, ENSG00000278918, AC103996.2, FRA10AC1, C8B, FBXW7-AS1, KBTBD7, RN7SL255P, TPTEP1, OR1D2, TAOK1, ENSG00000257408, POP4, GAS1RR,
MIR1305, OR8G1, DOCK7, TEX9, NMNAT3, RNU6-546P, AL138831.2, ROBO2, FMOD, LINC00910, DCTN1, ENSG00000259815, EIF4G3, AC084149.1, SLC25A13, ENSG00000253907, PEAK1, PHC1, DLL4, ENSG00000231251, MTF2, LOC101929470, RNU7-130P, NPHP3-AS1, KLHDC8B,
TIAM2, LOC100128674, AL355922.4, DAAM1, ENSG00000246250, ENSG00000280078, AC019270.1, VAMP4, EPAS1, ENSG00000230617, LINC01829, ENSG00000254957, ZNF841, PRND, RFX4, ASPH, XYLB, GVQW3, CBFA2T2, GOLGA4-AS1, PRRC2C, ZNF688, INPPL1, AL008718.2, SLC25A17,
ENSG00000227487, ZNF280B, SMTN, FBXO7, CEPT1, UBB, MIR615, NOL6, H3-3A, RNA5SP219, MYRFL, DTNA, KRT19P6, LUC7L3, LOC101060164, FAXC, CYP2R1, DLAT, HMBOX1, FAM107B, MIR1286, IGDCC3, RN7SKP110, CALCRL, RPL7P49,
PPIP5K2, RPH3AL, ENSG00000240520, PPM1B, EIF2B5, ENSG00000257139, ENSG00000250815, STK11IP, YIPF4, C5orf58, DSCR4, ABCA8, VIT, AL008721.2, EXD1, ZBTB45, HLMR1, RASA1, BIRC6, MRPL9, RNY1P16, H3P19, ENSG00000277757, RTN4R, RN7SKP152,
FAXDC2, ANKRD33BP1, PAXIP1, STK40, SLC16A7, AC016550.3, ENSG00000279478, DEFB130A, SIGLEC10, TMEM79, ZNF280D, COG6, PHOX2B, USP7, MID1, PPP2CA, DXO, AC006557.3, TBC1D16, MIR4670, ENSG00000250391, ENAH, MEF2C-AS1, GTF2H4, KLRC4,
SLC30A9, APEH, H4C2, ENSG00000270405, ENSG00000263252, ENSG00000227854, NDUFAF8, LRRC37B, ENSG00000267174, LINC01241, FBXL8, ETV1, RN7SL303P, SEMA3A, RN7SKP1, ENSG00000255430, NMUR2, IMMP2L, SOX9, TTC17, RNU7-69P, OBI1, RPL11, ATP6V0D2, LOC124900890,
ENSG00000280311, AC106864.1, RXRA, RPL13AP25, ENSG00000115934, CEP57L1, AC090948.3, MIR7702, ENSG00000259555, XPO1, FCGRT, RHOB, ENSG00000251078, RMP64, ZMYM2, AL157359.2, NFYC, AC025465.4, EZH2, PSMC6, ENSG00000262400, LINC01739, SGTB, USH2A, GPR156,
TOE1, ZNF668, ELF2, DNAAF9, CNGA3, TRBV6-6, SEL1L, LINC01825, WDR7, FDXR, LINC01569, ATF2, ABI2, SFPQ, TRPM1, ZNF738, AC002310.4, HSF1, CELF2, ENSG00000229530, RNY4P18, IRF3, SNORD113-1, ENSG00000106540, ENSG00000281126,
AL139384.2, RNU6-1289P, LINC02898, UTRN, ENSG00000258465, AL591721.1, ASMER1, SNORD114-11, STRA6, TYRP1, CHCHD5, TBC1D23, SAXO6, KAT2B, POLR1F, ENSG00000271526, MAN1B1-DT, MCF2L, MSX2, LOC100131011, PLSCR5, ENSG00000254730, ZNF736, HNRNPA3P11, FCRL3-AS1,
NTM, PRMT2, AL024497.1, ENSG00000242154, PRRG2, ENSG00000249572, ARHGAP21, PART1, TSC22D2, ENSG00000264736, DMPK, TRPS1-AS1, RPL7AP27, EEF1AKMT2, TOM1L1, APBB2, RIC8B, SAC3D1, TAS2R19, SMAD1-AS1, PRTG, ENSG00000261227, RPL21P53, FBXL7, COX6CP7,
KCNN3, CDKAL1, ACTR3-AS1, RN7SL861P, SYCE1L, TRIM26, HOATZ, LANCL1, PDE7B-AS1, HPGD, RNA5SP267, RSL1D1, H1-5, ENSG00000270960, IRAK4, CEACAM22P, PNMT, SLCO2B1, EIF4A1P6, COX11, NBR2, RUNX1T1, PPP1R1C, PCDHA9, GSTP1,
ENSG00000232627, MIR7-2, CAV2, ENSG00000271266, COL1A2, NT5C2, FKBP3, ENSG00000254287, RN7SKP26, ENSG00000240914, NEGR1-IT1, KNTC1, PDGFC, UBQLN1, CFAP97, KNL1, TMEM70, GALNT1, HYCC1, RNU6-590P, LOC100422614, MIR3668, AL356309.2, FCHSD2, MVB12A,
VN1R57P, KIAA0319, LFNG, DGKB, GPR75-ASB3, UFD1-AS1, ENSG00000249116, ENSG00000251291, SH2D4B, NDNF, LOC105372430, AC025430.1, ENSG00000273297, GAREM1, ENSG00000264538, P3R3URF-PIK3R3, LHFPL2, AL359081.1, PTGR3, FBXO9, FMN1, CPQ, KCTD15, U95743.1, LOC101928893,
GPR160, PSME4, TGDS, TMEM192, RNU6-30P, PTPN9, LOC101928008, TMEM39B, ATP2C1, PIGT, OR7D4, ARNT, OFD1, AC002428.1, MBNL3, BMP2K, AACS, LINC02271, RPRD1A, LBP, ENSG00000255326, RNU4-1, AC009407.1, ENSG00000226412, MIR578,
ZNF518A, POLR1A, LRRC70, LRRTM1, ENSG00000251308, ENSG00000234604, IRAG2, TSTD3, ENSG00000250329, CFTR, ENSG00000230323, ENSG00000250195, BOD1L1, PPP6R1, CLDN15, KRTAP2-5P, RPE, H4C9, ASS1, YIPF3, ZNF619, BCAT1, RAET1E-AS1, ENSG00000257097, TBC1D9-AS1,
TXK, ENSG00000258038, ENSG00000231909, CAPRIN2, HSPA4, TPP2, AC116634.1, LINC02272, GVINP2, H3C10, ARMC9, RNA5SP275, TRIM43CP, ENSG00000230860, MFSD8, TJP2, PRNP, LYZL2, USP40, MTCYBP27, PCLO, ENSG00000218732, KLHL28, TG, ETF1,
AC007106.1, LOC124900476, CHRAC1, RNU6-1230P, ENSG00000237877, ENSG00000213440, GPALPP1, HECTD4, PGAM1P13, THSD7B, ENSG00000226666, AP002892.2, ANK2, ZMYM5, LOC645967, ENSG00000262879, RN7SKP236, ZNF132, GPNMB, FRG2, ENSG00000254594, CYRIB, GRHL2, ENSG00000249453, CTNNA1,
FUNDC2, MAN1C1, AC106037.2, NAA15, TACC2, ENSG00000273167, GLYATL1P1, PRR3, ELF1, AC114980.1, TPTE2P7, AC074135.1, RANBP9, RNU5A-7P, EDEM3, C1D, COMMD10, TMEM119, ENSG00000144785, ANGEL1, AC010883.1, PAK1IP1, ADH4, ENSG00000256566, IRS2,
ENSG00000268995, MSANTD2, NKD2, SRP9, HAVCR1P2, TRPA1, AL591848.3, EVI2A, LPCAT3, ENSG00000203546, ENSG00000256482, SKIDA1, SLC6A15, ENSG00000266707, SCG2, TRIP11, CFAP107, RNU6-550P, MT-RNR1, TMEM237, AP005329.3, CLCN5, OSBPL8, ZCCHC8, RNU6-1144P,
GEM, GNL2, HLCS, AC123595.1, ACBD4, GRID2, UROD, CCDC88A, HIGD1C, ENSG00000271018, AC010907.2, IGBP1, ENSG00000251204, CSTPP1, AL590730.1, RSPH3, AGFG2, MIR186, MIR1322, TRAJ25, FAM168A, ENSG00000226954, NDUFA3P2, CASP2, AC022509.4,
LINC02815, SPMAP2L, AC103808.6, MFSD6, JMJD1C, ENSG00000178457, RAB13, PFDN4, MEG3, SOX9-AS1, DYNC1LI2, ZMPSTE24, ENSG00000250011, COIL, SLC43A2, UQCRC2, AMBRA1, TRAV9-1, RNU6-413P, ENSG00000164616, RNU6-9, AC026474.1, CHGA, KRT18P32, ENSG00000236172,
PLPPR5-AS1, FH, YIPF5, ENSG00000237758, MAP4K3-DT, ENSG00000259786, TAS2R8, ENSG00000236437, ACYP1, SCAMP1, PRPF39, TXNDC15, BOD1, TGS1, NT5DC2, ZNF547, RNA5SP170, ACADS, RPS2P53, PRDM4, PFN2, ENSG00000248528, LINC02421, SMG5, NPHP3,
DPH6, WFDC10A, DDX1, LSAMP, ZMIZ1, H3C5P, TYSND1, ADD1, PTBP2, DECR2, GNAI2, PLA2G4E-AS1, ESR2, ENSG00000004866, ENSG00000279497, UQCRQ, ENSG00000250359, ZNF407, CD2BP2, TNNI3K, PLEKHH3, ENSG00000237453, ENSG00000220831, MGP, CNPY2,
HOXC4, CENPE, LRIF1, CSTF3-DT, RPP25, AC087477.3, ATXN2L, CABYR, SH3RF1, LOC112268136, RNU6-260P, AGPAT1, SVIP, KDM2A, BTBD3, CCDC163, MUSK, ZSCAN10, PRKG2-AS1, UFM1, ANKRD54, VEGFC, TMEM221, PIBF1, SEMA4B,
LRRK2, TRAF3IP2, RPL32, CEP162, ATE1, NKTR, SLIRP, ITPR1, SUSD6, ENSG00000279531, TOMM7, CDK5RAP2, SNORD96B, ZNF266, ENSG00000233943, BRIX1, METTL9, ACAD11, ENSG00000235232, ANO3, CEP41, RPL10AP11, KCTD9, LOC100128293, PAM,
RSRC1, AC026191.1, ESR1, LINC01291, PRKCH, ZMYND11, RTL8C, MYT1L, NPM1, EP300, CARD8, ENSG00000235339, MKNK1-AS1, SKOR1-AS1, PTEN, NFASC, FADS1, ENSG00000271219, MAP2K5, HLA-DPA1, AL158211.2, LINC00362, LINC02391, FAR2-AS1, ENSG00000250850,
LOC105373757, ZPLD1, ENSG00000150076, AL139280.1, LOC124900208, TERC, SMIM20, LIPC, CFAP61, NFU1, CS, RBFOX1, LINC02525, DMAC2L, SLC22A8, SNAP91, AL359195.1, RAB27A, MTCO2P17, SLC35B3, BLTP3B, AC010327.5, RNU6-68P, ENSG00000248881, WDR70,
SAMD11, GSX2, ENSG00000267581, AC104123.1, ENSG00000248685, MARCHF10-DT, ASB7, TCF3, TWF1, ELMOD3, ENSG00000227593, CSMD2, ABHD3, PRPF19, GRN, LINC02103, FAM43A, MALRD1-AS1, AC004771.4, LOC102723670, AC073023.1, ARHGEF12, LINC03053, AC103739.2, ENSG00000255507,
LARS2, LDLRAD3, CPNE4, ATF6, ENSG00000233971, RIGI, OSTN, RPS19BP1, GNA12, TSLIG1, GABBR2, TGFB1, FGF19, ATXN7L3B, DMTF1, ENSG00000266802, SEMA5B, PPIAP65, SLC38A10, LMBR1, LPIN2, TMEM225B, ENSG00000196593, TLX2, LYRM9,
CEP57, AC092279.1, AC064807.4, ALG6, SEMA5A, HDDC3, CRLS1, CD96, BLOC1S5-TXNDC5, MIR4477A, CD200R1L, HHAT, AANAT, AC073912.1, MIR9-1HG, ENSG00000255336, EXOSC9, ENSG00000227133, MIR567, HSPA6, VDAC3, PSMD8, SNRPD1, PRKCB, RNPC3,
SLC2A9, BCL2L2, ENSG00000228020, ARID4A, ZNF384, AL354810.1, ENSG00000233170, SPPL2B, LINC02465, ENSG00000253852, ERCC1, ABT1, RNF114, TMEM91, ENSG00000224235, ENSG00000264689, JAGN1, PSMB7, LOC101927018, TTC12, AC103879.1, WDR20, NEK7, LOC101927661, ENSG00000235790,
AC007349.2, ENSG00000227088, AC099487.1, SLC25A25, LINC01654, MIR181B1, LINC01694, SLC6A20, BCAS3, AL662889.1, RCC2, NAV2-AS4, CYP2B7P, DHRS7, ENSG00000259372, ONECUT2, EPHA4, RAB27B, AP001160.4, LINC00575, TDRKH-AS1, OGFRL1, ENSG00000281602, LCA5, ENSG00000237666,
XRCC2, ENSG00000256347, ENSG00000115239, PATL2, ENSG00000223745, COX17, ENSG00000278026, ENSG00000279454, SLC12A8, AC084346.1, WDPCP, TTC39A, ENSG00000234789, IER2, AL445647.1, MIR124-1HG, IGBP1P5, CFAP91, ENSG00000238018, MIR4759, MYL12A, TMEM38A, ZNF664, RNU6-647P, ZNF699
